initiator methionyl aminopeptidase activity
Mus musculus, Gene Ontology annotations

Catalysis of the release of N-terminal initiator methionine from peptides.

Identifier: GO:0004239
Parent terms: is a aminopeptidase activity
Aspect: molecular function
Evidence codes: IDA direct assay; IEA electronic annotation; ISO sequence orthology; ISS sequence or structural similarity

Genes annotated directly (5):
- Metap2 (methionine aminopeptidase 2): enables, IEA
- Actmap (actin maturation protease): enables, IDA PMID:36173861; ISS; IEA; ISO
- Rnpepl1 (arginyl aminopeptidase (aminopeptidase B)-like 1): enables, IEA; ISS; ISO
- Metap1d (methionyl aminopeptidase type 1D (mitochondrial)): enables, IEA
- Metap1 (methionyl aminopeptidase 1): enables, IEA; ISS; ISO
